# TSPYL1

Organism: Homo sapiens
Source: miEAA, miRTarBase mature

microRNAs (97):
- hsa-miR-495-5p
- hsa-miR-4478
- hsa-miR-8065
- hsa-miR-6848-3p
- hsa-miR-450a-1-3p
- hsa-miR-6785-5p
- hsa-miR-142-3p
- hsa-miR-6720-5p
- hsa-miR-4435
- hsa-miR-6806-3p
- hsa-miR-8089
- hsa-miR-6512-3p
- hsa-miR-6843-3p
- hsa-miR-640
- hsa-miR-3179
- hsa-miR-30a-5p
- hsa-miR-4537
- hsa-miR-588
- hsa-miR-585-3p
- hsa-miR-4747-5p
- hsa-miR-580-3p
- hsa-miR-3929
- hsa-miR-5196-5p
- hsa-miR-6499-3p
- hsa-miR-7844-5p
- hsa-miR-5690
- hsa-miR-30e-5p
- hsa-miR-6746-3p
- hsa-miR-27b-3p
- hsa-miR-144-3p
- hsa-miR-423-5p
- hsa-miR-3154
- hsa-miR-877-3p
- hsa-miR-3123
- hsa-miR-30c-5p
- hsa-miR-4259
- hsa-miR-3184-5p
- hsa-miR-16-1-3p
- hsa-miR-6876-5p
- hsa-miR-665
- hsa-miR-6131
- hsa-miR-4722-5p
- hsa-miR-455-3p
- hsa-miR-6849-3p
- hsa-miR-6821-3p
- hsa-miR-149-3p
- hsa-miR-4700-5p
- hsa-miR-6854-5p
- hsa-miR-30d-5p
- hsa-miR-6069
- hsa-miR-4701-5p
- hsa-miR-320c
- hsa-miR-5586-5p
- hsa-miR-6792-5p
- hsa-miR-378a-5p
- hsa-miR-6516-5p
- hsa-miR-513a-5p
- hsa-miR-197-3p
- hsa-miR-4728-5p
- hsa-miR-3663-5p
- hsa-miR-6825-5p
- hsa-miR-1260b
- hsa-miR-3919
- hsa-miR-6883-5p
- hsa-miR-3187-3p
- hsa-miR-3928-5p
- hsa-miR-6808-5p
- hsa-miR-3185
- hsa-miR-4756-3p
- hsa-miR-4503
- hsa-miR-4768-3p
- hsa-miR-92b-3p
- hsa-miR-526b-5p
- hsa-miR-3175
- hsa-miR-1827
- hsa-miR-27a-3p
- hsa-miR-1292-3p
- hsa-miR-7160-5p
- hsa-miR-4649-3p
- hsa-miR-125a-3p
- hsa-miR-4425
- hsa-miR-30b-5p
- hsa-miR-3934-5p
- hsa-miR-940
- hsa-miR-6501-3p
- hsa-miR-3681-3p
- hsa-miR-4476
- hsa-miR-539-5p
- hsa-miR-4755-3p
- hsa-miR-128-3p
- hsa-miR-548s
- hsa-miR-764
- hsa-miR-6790-3p
- hsa-miR-216a-3p
- hsa-miR-6893-5p
- hsa-miR-382-5p
- hsa-miR-4667-5p
